intracellularly ATP-gated chloride channel activity
Bos taurus, Gene Ontology annotations

Enables passage of a chloride ion through a transmembrane channel that opens when ATP is bound by the channel complex or one of its constituent parts on the intracellular side of the plasma membrane.

Identifier: GO:0005260
Synonyms: CFTR
Parent terms: is a chloride channel activity; is a ligand-gated monoatomic anion channel activity; is a intracellularly ATP-gated ion channel activity; is a polypeptide conformation or assembly isomerase activity
Aspect: molecular function
Evidence codes: IBA biological aspect of ancestor; IEA electronic annotation; ISS sequence or structural similarity

Genes annotated directly (1):
- CFTR (CF transmembrane conductance regulator): enables, IEA; IBA; ISS
